# MNT (MAX network transcriptional repressor) (part 3 of 5)

Organism: Homo sapiens
Source: GTRD 20.06
Method: at least one ChIP-seq meta-cluster of the factor in the promoter, -1000 to +100 bp from the transcription start site

Bound genes, continued:
TYK2, P3H4, ZNF891, SPIN2B, BDP1, DCBLD2, PEX12, DDI2, TMEM198, MRTFB, METTL23, SAAL1, AL157888.1, RN7SKP278, ANAPC2, ARHGAP11A, UBAP2L, PROCR, SFPQ, ALKBH7, KIAA0586, ZNF561, TMC1, DOT1L, LUC7L3,
CHRM4, SNORD12C, PGK1, SLC27A2, LSP1P4, FSAF1, C19orf81, APTX, TFDP2, GARS1, Z95114.4, ITPKA, SMYD4, TOR1A, AC012676.3, ZCCHC10, AIMP1, SCNN1D, EIF4G2, OXSR1, AK6, CYP4F12, RIMOC1, PHB2, ENSG00000275630,
HOXC13, COL6A3, CKS1B, AHCTF1, TOR4A, RNU6-7, NPDC1, LINC-ROR, TMEM62, SETD1B, ENSG00000269032, SDHD, ENSG00000240063, TRAPPC2L, ANKRD36C, ALDH1A2, MRPL55, NEK6, RPP40, PEDS1, C2, ENSG00000244255, AL358115.1, ENSG00000258982, WDR54,
WDR44, ENSG00000267082, AC111182.1, FGFR1OP2, ARF1, ENSG00000198106, ENSG00000267280, HOOK3, LINC01342, MCTP2, ENSG00000279601, SH2B2, MRGBP, WIPI2, PSMD14, NDUFC1, BCKDHB, SNRPD3, MTX2, SNHG7, PPM1E, YTHDC2, STK16, LOC105371062, EIF5A2,
MRPL40, STAT1, MIR4441, RIDA, ETV3, RNU6-1276P, UBQLN4, NDUFS2, TXNRD1, DDIT3, PLCD3, PWWP2A, HNRNPA3, NDUFV2, UEVLD, DHCR7-DT, ENSG00000260729, LYL1, ENSG00000235237, AC093904.1, RNU6-943P, SSTR5, CAD, AC015912.3, AC092067.1,
CDKN1A, FHIP1A, GNAI3, MED23, SNORD52, RASIP1, ZNF596, AC093677.2, DAND5, NBAS, NFATC1, MFF, LITAF, HSF2BP, LOC124900294, ANKRD13D, HDAC4, AP000347.2, SEPTIN11, NUDCD2, CHKB-DT, ZNF252P, CTDP1-DT, AC010319.5, CISD2,
NTMT1, DPYSL2, RCC1, LOC100131496, RPS29, SLC31A1, ENSG00000257512, AC092941.1, DCTD, YTHDF2, USP32P1, ENSG00000268400, ZNF490, DPH3, DNAJB1, AMPD3, SLC22A15, PRCC, EVPLL, ENSG00000146147, MKRN1, ZDHHC24, PPM1N, RBAK, TLE4,
PPIG, NEIL3, SNHG21, HPN, TM4SF5, ENSG00000230813, ENSG00000276991, STK11, SNX4, ENSG00000228404, MECOM, RAB3GAP2, ATP2B2, MAP1S, LOC102723305, MAST2, CD99, PAFAH2, C2CD4A, ZNF721, DBNL, KCNQ2, ENSG00000258474, GNG4, PPIF,
MLX, RIMBP2, AK2, ENSG00000246334, CCDC15, UBXN1, TOLLIP-DT, LOC124904546, CHD3, WBP2, FXR2, COX5A, SRPRA, ENSG00000233246, SLC31A2, RBM47, AXL, HOXA4, THAP8, AZI2, AHI1, PBLD, ENSG00000197943, AC005786.2, ATP13A1,
BNIP1, AC017002.1, MIR3678, ZNF30, NCOA2, CINP, STX18, CTNNBL1, RPL37A, FAM78B, CORO1C, ENSG00000235363, FUS, DNAJC10, RNVU1-3, MRPL30, CDHR2, GPRC5C, BZW1-AS1, SMG1P3, ENSG00000235945, JRKL, ENSG00000248503, ESF1, ENSG00000279306,
PAX6, DGUOK-AS1, BPGM, ENSG00000283590, ENSG00000259700, LCK, ENSG00000245910, TMEM131, TIPE1, ZNF35, ABHD11, STX1B, CD226, COQ8A, ENSG00000254027, SPON2, CDC7, GMIP, FAM86FP, ENSG00000253633, EOLA2-DT, ENSG00000259775, CAPN8, PTPRH, HEPH,
INPP5K, PLA2G4E, RABIF, FXYD5, RANBP2, USP7, ARPC5, ZNF428, ARID3B, PDE4DIP, IFITM2, CPNE2, AP1S1, SLC35F4, FAM124B, GUCD1, GTF2F1, ENSG00000232508, ENSG00000279673, DET1, RPL10P15, ENSG00000261303, CAMK2N2, COG7, ICAM4-AS1,
RNU4ATAC18P, MCEE, MMS22L, TRIM32, RNU6-218P, GFER, QSOX2, GINM1, DLX4, FOCAD, ENSG00000255641, MRPL20-AS1, ZNF473-AS1, ENSG00000260031, MAP4K4, ENSG00000260714, ENSG00000279140, PSMD3, G6PC1, PELI3, PARPBP, CAMK2D, POLR3C, CAP1, MIR3122,
ENSG00000279744, AC026458.2, PGM3, DAZAP1, HAUS8, PNO1, RHCE, KIFC3, PRPSAP1, LINC00471, CD22, SEC23IP, EMC9, TRPV3, ECT2, PI4K2A, AP4B1, AL139230.1, PJA2, EXO1, MCUB, KLHL36, ERLIN2, ENSG00000271888, RGS20,
KATNB1, GALNT17, DHRS1, AF111167.1, COQ7-DT, PPM1K-DT, TCF25, ARID5B, EPS8L2, ENSG00000229988, RNF5, PITPNA, AL035701.1, FOXL2NB, ZNF383, ENSG00000267140, FLVCR1-DT, CIC, LINC00689, ZNF557, COMMD3-BMI1, HK2-DT, TBC1D2, RMI1, RBFOX2,
NANS, ENSG00000272662, MED22, OSTM1, ENSG00000259349, GLA, HTRA2, FMR1-AS1, TMEM187, ZBTB1, SELENOOLP, SPTBN1, IL10RA, ADIPOR1, AC007540.1, BCL2L12, SIRT4, ENSG00000263884, CSE1L, MIR4258, PLK3, NAPA, MIR5188, PPP2R5A, CAPS2,
WDR13, ENSG00000141858, TMEM165, TMEM168, ST3GAL2, SERPINB6, RASA1, ZNF566-AS1, CORO7-PAM16, ENSG00000179038, FAM114A2, DCTN5, P2RY2, IL6R, ENSG00000229282, SPG11, C15orf61, GTF2A1, WT1, AQP11, PACRGL, AC114956.3, OCA2, ANXA2R-AS1, PDCD11,
XPNPEP3, TERF2, LCOR, ATP2B4, CCDC22, BCAT1, MIR210HG, SEC11C, AC132872.1, ANKRD33BP1, TMEM128, MIR5091, ENSG00000260669, NKAPD1, ADGRA3, AKTIP, DDX42, PRRG2, ENSG00000233937, NME9, ENSG00000219993, GZF1, CSTF2, RN7SL693P, EXOC3L1,
GTF3A, TMEM216, ENSG00000215790, PRMT5-DT, RBAK-RBAKDN, AC091271.1, ENSG00000203497, SPTY2D1, MED11, ENSG00000255104, ASF1B, TBC1D10A, DNAJB12, BRIP1, PHACTR4, FAM222A-AS1, UFSP1, HERC4, SPATA33, LINC02784, AC131212.1, RAPGEF2, NFKB1, METTL14-DT, ABCB10,
ENSG00000196951, ABCD3, PWP1, COQ9, RBBP4, NELFE, RDM1, ANKRD23, TATDN1, NAP1L1, TATDN2, C9orf85, LPIN2, VCP, ZMYND15, IL5, PLCXD2, ZNF627, SCG3, PNKP, C1RL, COG5, MTERF2, GXYLT1, PKN3,
LINC01970, FZD4-DT, AL357314.1, AL512598.1, PTPRT, ATP5F1D, ZNF143, ASB1, ZNF14, SLC25A42, ENSG00000236606, FASTKD4, URM1, EFHC1, MLST8, ENSG00000272645, TBC1D22B, FZR1, MAFA, BMS1P4, KBTBD7, EGFLAM-AS4, PAK6-AS1, RPUSD3, ZNF689,
WDR48, GMPS, RBM3, POLR3F, ZFYVE26, HBA1, STEEP1, LRRC52-AS1, GUSBP1, SEC16A, ENSG00000225511, EPS15L1, MIS12, CCNYL1, LINC02343, FHAD1, SLC30A6, RIMBP3, C18orf32, MRPL1, ENSG00000254935, ENOX2, ZNG1B, ZNF75D, SRGAP2B,
CHMP5, H2AC12, RAB5C, TBX1, CELF2-AS2, ALOXE3, NID2, MRPS28, EPB42, HOXB9, ENSG00000250600, UBE4A, ARHGAP22, ACAT2, ENSG00000267282, DLST, SP4, SEC23B, ENSG00000064489, TAF5L, ENSG00000241621, MAGI1, FJX1, EDRF1, SNHG31,
ENSG00000260742, CCDC117, ENSG00000225046, ENSG00000228043, OLFM2, COIL, ATF4, WDR62, ENSG00000228056, ZNF519, WASF2, WDR5B-DT, CDK2AP2, CTSF, CATSPERG, KLHDC10, ENSG00000283515, DNAJC5, TMEM14C, SMARCA2, ALKBH3, ESRP2, GRB2, EPHX1, SLC17A7,
GFPT1, RFESD, UBE2I, INSIG2, SNRNP48, APOLTP, ACVR1B, TCHP, ENSG00000251026, TAS2R2, NUMBL, AC008763.1, ERMAP, TXNDC11, RBL2, ZNF395, CIAO3, AC092120.1, AC035139.1, ZC3H12A, RN7SL30P, ZNF185, ENSG00000227110, FAM117A, AIF1,
RPL5P28, MAU2, BEND6, AC008686.1, ENSG00000229539, GPX4, HELB, STX3, MED20, MCL1, GALC, ZNF227, BST2, ERP44, AC009133.4, XPO7, HNRNPAB, ERAL1, RN7SL14P, LINC01954, ZNF547, CCDC9B, SERPINB5, DMXL2, ENSG00000234193,
SHOC2, AGAP11, CILP, MRPL13, NOX1, TSR3, VCPIP1, RFK, TAF4, ENSG00000203546, RNF157, TMEM51-AS1, SNRPF-DT, ZFAT, TOMM22, CATIP-AS1, HDAC2, ENSG00000258728, TRBV7-6, EPS8L1, ENSG00000267261, AC148477.2, TOMM20, ZNHIT3, WNT1,
SLC27A4, PTCH1, FSTL5, ENSG00000259354, ENSG00000270607, KCNIP2, MDK, CTSA, PXN-AS1, PPARD, KCNJ12, FAM234B, NLN, EML5, IQCB1, LYRM2, TSLIG1, ARK2N, RNPC3, CDPF1, ZKSCAN2-DT, MRNIP-DT, CYC1, AC114760.2, GUSB,
AGAP2-AS1, ICA1L, AC093010.2, LINC02846, CHEK1, HPS6, UVRAG, SNORA48, ENSG00000213117, KANSL1-AS1, ZER1, RNU6-1055P, ISY1, LYRM1, ENSG00000269145, RNF139, H2BC26, SUPT6H, RND3, DCAF8, RPSAP31, FCGR2A, PYCR1, RNU6-934P, RPL39,
ABHD14A, SLCO4A1-AS1, ENSG00000176700, AHCY, BAIAP2, NAT1, DTWD1, NHLRC1, LINC01743, SAPCD2, ADO, TBPL2, S100Z, ATXN7L1, ELK4, HPCAL1, FAM168B, PRDX1, SLC22A23, MRPS2, MLH1, GALK1, AC024575.1, EEF1A1P45, SPINK5,
ULBP3, IL1R2, RALGPS1, FMO4, BICRA, AP3S2, ENSG00000242337, EGR2, UNC93B1, ENSG00000254929, ERGIC1, RPS26, PDZD8, UST, MATCAP1, CNBP, ZNF205, GDI2, MRFAP1L2, ZNF320, GLI4, PANK2, ITGB2, PRR5, PHF7,
PRIM1, ATP2A3, ESRP1, SUFU, SPINT2, ENSG00000223782, NKIRAS1, TSC2, SDHAP1, TPR, MLF1, INKA2, A2M-AS1, CRAMP1, CLCN3, MIR99AHG, NPIPB2, SLC25A25, PCSK9, ENSG00000265758, SAT2, TMPO, TRMO, AC068205.2, ENSG00000249540,
MED21, FANCD2, PPP1R10, PNPLA4, ENSG00000263873, PMS2P4, CDCA2, VAMP1, AC024361.3, TJP1, PRPF19, RANBP10, SLTM, RANBP3-DT, ENSG00000257350, CPNE1, BYSL, CARD8, YBX3, H2BC6, ENSG00000276089, ENSG00000258457, ENSG00000269303, TAF6, RN7SL170P,
SLC25A5-AS1, C2CD2L, KLHL17, TMEM38A, CCDC28A, ACTN4, AP001160.2, RAD51-AS1, ENSG00000257327, TAF10, INHA, ENSG00000255663, MAP3K9-DT, CNTN4, ENSG00000261471, ENSG00000260007, RRP1B, TMEM14A, INPPL1, BOLA1, TUBB1, SPMAP2L, ENSG00000256943, DYNC2I1, AL109614.1,
TMEM70, SACK1E, ZNF394, ABRAXAS1, GGA3, MTBP, OTOA, LINC00485, ENSG00000273249, RBM28, PFDN1, MIR3154, DUSP9, PSAT1, ARG2, PROSER2-AS1, IZUMO1R, ENSG00000267321, AL691403.2, NAIF1, RPL32, ENSG00000263212, IQCH, PRDM15, GGT6,
MIR5684, ENSG00000261832, SNORD101, GNG5, ENSG00000255121, GADD45GIP1, ZIM2, HPS4, ANKRD34C-AS1, KCNH4, SAT1, RASGRP2, MYCN, RAB21, KRT4, ECSIT, SECTM1, ENSG00000270876, RELT, H2BC14, TRIM31, SPATA2, LINC02985, DDB2, LINC01409,
DNAJC27, FCHSD2, ENSG00000272195, SLC25A30, POLR2C, RIPK1, STIP1, AC011363.1, SLC25A31, IFT74-AS1, HOMEZ, PPFIBP1, YEATS4, WDR83, PLK4, BLCAP, CYCS, GIPC1, KDSR, ENSG00000272888, ZNF518A, STRC, CYB561A3, CFAP210, DVL2,
MYO18B, RNA5SP18, HSP90AB1, ELOF1, MAPK15, NATD1, AL023881.1, SLC25A53, TMED8, LSR, SPART, FGD5-AS1, MAN1A1, PIERCE2, HDDC2, CDX2, ERMP1, PC, TMTC4, ST3GAL3, FHL1P1, ADI1, DYNLL1, BAZ2B, SMURF2,
ST6GALNAC6, KHDC4, SRSF7, ARID1A, SUZ12, AGTRAP, EPHA3, RNA5SP60, ZNF823, TCOF1, EMSY, RPAP3, SLC25A12, ENSG00000283196, DNAJC6, CALN1, DLL4, OXCT1, CITED2, NKAIN4, SOD1, LINC01144, SMC3, SLC36A1, DOP1A,
DOLPP1, AP2M1, DUS2, SP140L, PPRC1, ENSG00000267432, ENSG00000261645, NKAP, TUBA4A, SNHG10, ATP23, ENSG00000273015, FAM133B, GPRC5A, BFAR, AC006449.2, AC010997.3, XAB2, SCOC, ATF7-NPFF, COL27A1, TJAP1, CHCHD1, PPP2R5C, ENSG00000259380,
ENSG00000279029, ENSG00000214999, AP003068.1, LMO4, PEDS1-UBE2V1, CNNM4, PEX3, CDNF, CNIH4, RHCG, CCDC47, COPZ1, PPP1R14B-AS1, METTL2B, DEAF1, KLKP1, ACTN1, FGF14-AS2, SMG7, ITPRID2, AACSP1, PLEKHG4, DNAJC18, ENSG00000232504, CRPPA-AS1,
RNU6-1, TAX1BP1, RAB5A, SLC25A23, LINC01607, KBTBD6-DT, ENSG00000267228, ACTMAP, PPP2R3C, CSNK1D, HDAC5, SNUPN, ZYG11A, AJ009632.2, ENSG00000273472, TCF19, SIDT2, GOLGA3, ZNF106, ZNF324B, BCORL1, H2BC17, AL139161.1, MCCC2, TAF5,
MVP, RCVRN, KIF20B, IRAK1BP1, G6PD, DHFR2, ENSG00000279775, ENSG00000273269, E2F7, LOC100421775, SMPD1, LMNTD2, GSK3A, CC2D2B, CD59, RGS16, AC087239.1, SRSF1, SPPL3, ENTR1, ENSG00000237643, ENSG00000262099, ATP5PD, ENSG00000272617, PQBP1,
SLC12A1, AL033528.2, TAFAZZIN, PROM2, MARCHF8, MARK2, SLC35A5, AC090696.1, KIFC2, PPP2R1A, DANCR, POLD4, RAG1, XYLT2, PHF10, UQCR11, THAP3, GORASP1, ENSG00000234350, ENSG00000234311, ENSG00000228750, BIN3, DCK, EXOSC7, NOS1AP,
ANAPC13, HYAL2, ZNF582-DT, PSMA2, ENSG00000224988, ENSG00000261239, RNU6-1187P, PHB1, AGL, ENSG00000228903, GPR107, SMURF1, FLVCR1, SPOP, ERCC6L2, LOC105372430, CTH, MYL6B, GPAM, RNF207, RUBCN, MRPL54, ENSG00000228293, FKBP4, H4C3,
TDRKH, LINS1, NKAIN1, ELAVL3, AUP1, CHMP7, DCAF13, MYH9, MARCHF4, PLEKHG5, ENSG00000243491, AL592071.1, AC004832.4, FBXO42, SIN3B, YPEL1, PRKAB2, SLC52A2, CPEB4, HSPA2-AS1, SACK1H, RLIM, ENSG00000166272, SLC2A8, NCAPH2,
CCT3, GOLT1B, ANKFY1, STOX1, PPIH, FAM227B, CNPY4, CTRB1, NXN, AFG2B, ENSG00000270664, WARS1, NPTX1, RUVBL2, GOLGA6L2, CENPL, PAIP2B, AC010336.1, VTRNA1-3, ENSG00000283245, ZNF136, FBXW11, SKOR1-AS1, KRI1, ENSG00000228917,
CNOT1, AP1G1, ZBTB45, TMEM131L, CRIPT, FLJ13224, RNF185, H2AC6, GPRC5B, UBXN11, OBSCN, MYO1D, MOAP1, WDR41, DDX19A, CTNNAL1, TRAPPC2, CHKB, AC020922.4, EIF5A, ALDH5A1, EFHD2, THUMPD3-AS1, ZNF585B, NCLN,
BX640514.1, MRPL42, MIR4999, ETS2, ENSG00000228289, AC116021.1, RNASEH1-DT, AC016405.2, ENSG00000187653, LDAH, TTLL5, SNHG25, GNB1L, CHRNE, SMARCC2, PARP16, SSB, RPS12P2, ENSG00000268870, NUTF2, ATP6V1H, ENDOD1, NOPCHAP1, ALAS1, F3,
ME2, MRNIP, HMBOX1, XNDC1N, LINC02901, ADAM32, MIR548AI, MTSS1, CHLSN, DYNC2H1, ESPNL, DTNBP1, MTMR12, ENSG00000181135, OGA, ZNF77, RTTN, CRTC3-AS1, CCNO, ANXA4, SMCHD1, ENSG00000271380, TBC1D3P5, APOC1, MUC20,
ENSG00000277072, TMEM14B-DT, ENSG00000227671, DDX11L10, RWDD3-DT, KHDRBS1, HNRNPA2B1, RNU2-56P, CNTNAP2, SEPTIN10, RCC1L, OAS3, RPL7A, H3C1, RN7SKP172, MBNL1, AC016526.4, PPP1R13L, LIN9, AC026803.2, GRK5, SARNP, H3-3A, SMG1P5, ZMYND12,
ENSG00000256514, GFOD1, RNA5SP21, SNRNP35, MAFF, AGAP4, TFB2M, RPS8, TP53INP1, ZBTB26, SOS1, CKAP5, ENSG00000263627, TNKS2, ABCA17P, TMEM186, STARD4, ZNF318, SNORD60, CD19, LOC105374796, POLG2, CIT, ZC3H11A, TACR2,
AURKA, HDAC11-AS1, MAT2A, SOX12, CLEC17A, PPAN-P2RY11, CPTP, CHMP1A, ENSG00000279446, GPR3, COA6-AS1, DTX3L, TRIM33, NOAZFP, IGHV3-35, SLC2A7, REV3L, RGCC, ECHDC2, DGAT2, HMGCL, CASC9, RNU6ATAC, FMNL1, ENSG00000261242,
TRIM23, ENSG00000269054, TWNK, APBB1, ENSG00000267773, GPR180, SMC2, CCAR1, MAGT1, TBC1D9, GTF2I, LOC124902013, TOMM70, NDUFA5, SLC30A7, ITPRIP, DYSF, ESR2, NOP9, PTK7, LDC1P, LINC01260, C2orf42, PFKM, APC2,
PRR14L, NIPAL3, C15orf40, ANGEL1, TNKS2-DT, SNAI3, MFF-DT, CTB-30L5.1, RNF213-AS1, RN7SKP192, RRBP1, DICER1-AS1, CWC27, GLG1, PADI4, ASXL1, PCYOX1L, SH2B1, ENSG00000176268, CGB7, ZFPL1, ZMAT5, ENSG00000197536, PALS2, SMARCAL1,
RNASEK, DSE, GEMIN2, DENND2B, R3HCC1, IDUA, PNMA1, LSM1, PRPF40A, EFNA3, RABL2B, TTC9C, SPIN1, NAT14, SNORA74D, MADCAM1, HAGLR, B4GALT3, RABGGTB, NTNG2, IL10RB, LINC02945, TAPBPL, ADPRHL1, ENY2,
AL138831.2, ENSG00000280139, SNHG8, ENSG00000270136, ENSG00000235035, CEP89, TMEM147-AS1, ETV4, GTPBP8, ENSG00000111780, SYT5, GRSF1, PSMG2, AMZ2, LMLN, ENSG00000224043, DCXR, ENSG00000188185, STOM, RTN2, ENTPD7, GTF2F2, ZNF195, SLC9B1, AL357054.4,
AC020612.3, ENSG00000231188, PPP1R7, SRD5A3-AS1, GEMIN5, ENSG00000230084, SDSL, RUNX1T1, ACIN1, ZC2HC1C, ENSG00000163156, ANKRD20A18P, VAPA, E2F1, KIF3B, ADCY10P1, ZNF554, PIM1, MOB3A, PXYLP1, MAT2B, PCSK7, WIPI1, TMEM167B-DT, RN7SKP119,
COQ4, CA13, SKA1, RPL35A, TMEM177, ACTN3, UCP2, BORA, FAM220A, TMEM154, H2BC21, CEBPA, GAL3ST1, UGGT2, ENSG00000262633, PHF11, CHAC1, ZNF703, DSTYK, ENSG00000282996, ANKRD42, TSC22D4, LINC00665, KDM1A, MRPL24,
STXBP3, PIAS1, PELATON, AP005264.3, CCL15, PSMC3IP, ATG4C, MIR4727, PREPL, CDK16, TASOR2, PCGF1, ENSG00000283693, ALAD, SLC35A2, H1-9P, LINC01399, AC016831.1, ARMC1, DUSP14, ARHGEF39, MIER2, BIRC5, ENSG00000260608, MFAP3,
CCDC174, TFR2, NR2F6, SLC28A2-AS1, SLF1, FOLR1, G0S2, PPP6R2, TRIP13, PURG, PPP4R1, CLTCL1, ENSG00000271980, AC096536.2, DHODH, PPP1R3C, AARD, ZNF766, LYPLAL1-DT, ILF3, CAMK2A, AC007405.3, MBD3, PARGP1, GRIPAP1,
BET1L, NEK9, ENSG00000261717, AC064801.1, VPS13A-AS1, SNHG17, MRPS33, PXN, TAOK1, RING1, ALG13, ENSG00000251535, HS3ST3B1, TXNL1, KLHDC3, PRAME-AS, IKBIP, ZNF608, AP003068.3, SSH2, SLC25A19, C1GALT1C1, AC009126.1, ZBTB9, ACAA2,
FOXL2, TOP3A, AMOTL2, FAM111A, PCBP4, SPICE1, SRCAP-AS1, CLPB, ENSG00000267173, LINC02226, CDCA7, RNF146, AC084125.1, SIPA1L1, STARD9, NKTR, YOD1, C9orf72, SSBP2, RSF1, SLC39A13, BMS1P1, CARHSP1-DT, CFAP263, RHBDD3,
CHMP2A, PPP1R13B, ENSG00000257303, SEC13, TP53, ENSG00000174840, UQCRH, CSNK1G3, ENSG00000225940, SLC12A9-AS1, MIR8059, RPL13, MAX, ALG5, NRAS, KCTD21, LINC01101, BANCR, ENSG00000232874, MCM4, SNX19, RBM15B, SSBP1, CDCA7L, IQSEC1,
MIR3684, TBL1XR1, ENSG00000266904, YIF1A, EPS15-AS1, DYRK1A, METTL21A, CCK, ENSG00000214439, UGT1A6, MAGOHB, EPB41L4B, WDR47, SOD2, GCHFR, UBE2Q2, AC005759.1, ADD1, PDSS1, TMEM184A, ENSG00000239969, GADD45G, ZNF850-DT, DNAAF10, RALY,
ENSG00000267422, SCLY, MARS1, POLR1A, IP6K1, SRD5A1, ANGPTL4, PGRMC2, AP1M1, LRRFIP1, PIF1, AP001107.3, FES, ENSG00000267980, AL121761.1, PDE4B, DHPS, LINC01433, BCAR1, ENSG00000283549, IL15RA, SEPTIN9, LINC02851, C11orf24, RAB18,
NSMCE2, ITPR2, TGFBR2, GGT1, LINC00964, TLE1-DT, ENSG00000231424, SPSB3, CPEB1, BSG, LINC01558, EVI5L, LINC00320, PRR18, ATP6V0E1, RAB30-DT, RNF113A, CDC42SE1, TRIM52, ECD, GSK3B-DT, PIWIL2, ST7-OT4, ARHGEF1, WDR87,
LTBP1, TBC1D3H, THBS3-AS1, AARS1, DGAT1, TRIM35, MBD1, FHOD1, LINC02361, FMNL3, TMEM44, GRK1, ENSG00000255292, PTTG1P2, ENSG00000267268, PKP2, STOX2, PGLS-DT, SIX5, PCBP3, DHX40, BICDL1, AL008733.1, URB2, NUDT19P5,
MIR5696, ENSG00000230939, GABPB1, LINC01229, IGDCC4, RAMP3, ENSG00000273537, POC1A, ADCY3, GPT2, CLN5, ZNF319, USP53, SRM, DMAP1, AC023509.3, ZNF460, CCNL2, MEAK7, USP2, ENSG00000262481, ENSG00000227910, ENSG00000280003, IFT88, AC012485.1,
HSPBP1, CAPRIN1, SNX3, FST, ATP13A2, ENSG00000233723, RDH10, KIF18B, CD320, ENAH, ZNF17, OGDHL, TSR2, CDK13, TADA2A, NAF1, PFKP, FAM228B, EIF1AY, ZNF267, SRCAP, ECHDC3, MRPL43, MIR1206, CASC2,
SLC38A2, HMMR, LINC02112, VDAC1, SCARB1, RANBP1, KRT13, VCL, PDCD4, RBM39, IKBKB-DT, EIF1, CLIC4, NUP62, VPS28, NUP88, LOC105379327, NBPF25P, C11orf91, MTRF1, TMED1, RAD54L, AP5S1, ENSG00000253455, CDC37L1-DT,
ENSG00000277444, MRPL49, USP38, TSNAX-DT, ADGRD1, ENSG00000240216, C2CD2, ENSG00000234261, TTC12, MAML1, GDF5, MPPE1, TENT5A, PRXL2B, SPRYD4, BORCS8, LMTK2, CFAP46, LINC01756, ELK1, AC073508.3, THRA, BIVM, ZNF140, TMC6,
LOC127814295, BCAT2, ENSG00000256377, PROCA1, DHX30, NLRC4, DARS1, THOC2, RAB6A, SCN5A, SLC30A6-DT, CRTC1, RNA5SP351, RAC3, U95743.1, CETN2, SNORA11G, ENSG00000176124, PGAP6, RASSF7, HSPD1, SNORD19, PKM, ALG2, DDHD2,
LINC00957, RB1CC1, ARID4A, ZRANB3, ZFP69B, ADAMTS6, TIAM1-AS1, P3H3, HELLS, ENSG00000272146, ENSG00000233203, AC015631.1, ENSG00000272994, GNAZ, FAM178B, ID2, ABCA1, PTBP3, HDGF, MEF2D, FRMD5, AC114808.1, LZTR1, MICOS10-DT, CRYBA2,
NRBF2, VPS26A, SLC35H1, AC008676.1, ENSG00000223575, RBM15, LINC00635, DHRS4-AS1, CYB5R5, EML4, ENSG00000198211, SCN9A, ENSG00000244310, DPAGT1, FAM174A-DT, HPSE, MROH1, ZEB2-AS1, RBM4, ENSG00000260537, ALG1, HRGP1, AL353801.3, C10orf88B, AL121790.2,
BAIAP2L2, BATF3, ENSG00000273004, IER2, AHNAK, EFNB1, CYP17A1-AS1, SF3A3, RPS3A, PCID2, ENSG00000267676, CRKL, UBE2Q2P1, TASP1, SYNGR4, OR13F1, ENSG00000204055, AC023813.4, CLPTM1L, MAPKAPK2, CD2BP2, M6PR, ENSG00000255992, STRADB, BID,
RREB1, ABR, ENSG00000259867, PRR3, MORN5, TDG, TTC4, RNASEH2A, PKLR, YWHAH, TCFL5, EVL, MAPRE1, AFF4-DT, NECAP1, MRPL44, FAM241B, NOS3, OCIAD1, DNTTIP1, MIR6080, CPLX2, ARV1, ZNF121, GSDMD,
BMS1P3, BNIP3P47, MAPK9, IGKV2-23, SERPINB8, AUNIP, TRAF2, MAP2K3, BSCL2, SAC3D1, SOX6, MAPK8, ENSG00000214796, COX6A1, DHX37, ZNF580, TUBGCP4, ZNF70, TNRC6A, PEF1, POLR2J4, ZNF75A, SYN1, MAK, GTPBP6,
PIERCE1, HSD17B4, TSNAXIP1, GTF2A2, AC243829.1, CHD8, ENSG00000259467, GNB2, ENSG00000280326, SSR3, ITGB8, FUBP3, COPS6, MIR6076, EMC6, ENSG00000133961, KBTBD11-OT1, ENSG00000221990, AL592166.1, UBOX5, AC134772.1, CDCA3, FAM107B, DHX38, LMBR1,
LRRC47, CD63, PTPN14, RPSAP55, LRP11-AS1, ENSG00000279859, NDUFB5, RBM26-AS1, SLC25A10, PPP3R1, LOC101929494, ENSG00000280311, LINC01270, ENSG00000218682, PSMB1, UBE3A, ANXA11, AC006372.2, SLC35B4, ELAC2, KPNA1, PPWD1, AC010487.3, ENSG00000164053, ENSG00000004866,
UACA, ZNF41, SLC6A12-AS1, MAP3K13, CFDP1, PTPN2, TRNAU1AP, ZFP1, CNIH3, ZNF200, NBEAL1, EIF3E, RAB11FIP2, RNF4, PIGL, ANKRD22, ZNF43, ENSG00000224441, XRCC3, ENSG00000142539, FXYD1, SNRPB2, PSMC1, AC004839.2, ENSG00000237940,
ENSG00000231294, AC010976.1, ZNF321P, SLC60A2, DENND4B, ENSG00000119812, ELL2, PLEKHM3, IDS, PA2G4, ESYT2, VEZF1, TIMM8B, STIL, DND1, FTSJ1, TNKS, AC005785.1, SLC20A1, SCRN3, CLUL1, UGP2, TMEM132A, PSMG1, EAF2,
NAA50, USP48, CHD9NB, DGCR8, FZD1, ENSG00000186301, DRC9, ENSG00000262728, HSF1, TPI1P2, THBS2, SLCO2B1, EFEMP2, ZNF304, DNAJC30, MCRIP1, APTR, RNF130, PDIA3, RNU6-332P, SOCS5, ATG2A, ZCCHC24, RCN1, C11orf71,
TIMD4, UNG, CCZ1B, LINC03009, PIGT, TMEM160, TMT1A, GRB7, SLC6A14, GPC2, TOP3B, ANKRD2, CEBPG, LINC02366, RPL34, ENSG00000244619, WDR5B, PNRC1, ENSG00000272438, USP27X-DT, DLX2-DT, ENSG00000224505, ENSG00000248958, AC026124.2, AL031008.1,
KAZALD1-DT, ALKBH1, ENSG00000272172, AC078846.1, SAFB, DNAAF8, RFT1, AC069287.3, AFG2A, RN7SL244P, SNHG19, VMA12, SLC19A1, RPL12, SPEF1, CAMK2B, ENSG00000273596, SLC25A51, RPL4, DPH5, FAM111A-DT, IPO4, ZNF292, ERG28, RTL8A,
AL352984.1, ENSG00000246263, DLX6, TM9SF2, ZNF500, ENSG00000227195, TEC, ENSG00000282278, NAA10, CCDC30, BAZ1A-AS1, RDH14, ENSG00000225513, TLE1, SEC61G-DT, TMUB2, LHFPL4, ZMYM4, ERVK3-1, CNN3, LRRC8D, COPS8, GTF2IP12, LINC01116, NDUFS6,
CCNH, SNORD28, MIR4757, DNAH9, PURB, NUDT8, ENSG00000279378, RNU7-27P, ZFAND2A, PLTP, MIR378D2HG, PSMB3, UBA2, PSME2, PCDH15, CLN3, MAP3K1, CGRRF1, RNU7-148P, SLC25A15, TAF1, FAM117B, SLC2A1, ZIC1, CCDC18,
ARHGEF38, CNTROB, TOM1L2, ENSG00000227775, HPGD, SFTPC, ZNF436, CIAO1, LHB, AP003718.1, MMADHC, ENSG00000263020, DIRAS2, AL049796.1, LIMS1, JADE1, NT5C3A, CDK4, RHEX, AGTPBP1, C1QA, ESYT1, SUGP2, RPRD2, ZFAND3,
FXN, CPEB3, ENSG00000236790, GPATCH3, MCIDAS, LOC105369167, USP4, RNPS1, ENSG00000270711, ETFRF1, SLC45A3, CFAP73, NAA40, ENSG00000246323, AC026191.1, MAP3K9, PPP1R18, NUP188, PFKFB4, USP9X, RNU6ATAC34P, SPTAN1, ZNF501, OTUD3, RN7SL635P,
TMEM143, SLC5A4-AS1, HDGFL2, RMND5B, HEATR1, TMEM87B, PPP2R2C, RNF213, ENSG00000259251, AL162171.1, AC080013.5, CRAT, ZNF787, CDC37L1, OXA1L-DT, GLS2, SNRPD2, AC009065.7, IMPA2, KMT2B, PPCS, USP22, RNU6-1105P, E2F6, HIGD2A,
PRKAR2A-AS1, BAZ2A, LGALS8-AS1, AC008608.2, DEPTOR, BRD8, RPS21-DT, ARL15, RRM1, HSD17B10, CFAP20, GOLPH3L, MDH1B, RNF115, ENSG00000203709, B3GALT6, EIF4EBP3, AC016257.1, CDC42SE2, ZNF138, GTF3C1, ENSG00000268133, ENSG00000235159, TEX30, MIR3681HG,
TRG-AS1, ENSG00000228175, AC133550.3, RPL35AP17, UBL7, ANAPC5, GEMIN7, ATF6, POU5F1, CKLF, NDUFC2-KCTD14, TGS1, RIPOR3, GPATCH2L, RABEP1, XBP1, RHOG, SMIM7, LOC124900562, LRRC57, EP400, RAB3D, CDH1, ACY1, CRIP2,
MIR33A, SRCIN1, TIMM8A, AL355497.2, SF3B6, ENSG00000260806, ELMOD3, HSPB9, ENSG00000269026, CELSR1, RC3H1, ALCAM, DHCR7, PLEKHA1, RBM25, ENSG00000249545, TMEM123-DT, TIMM21, ZC3H13, TCTN3, IMPG1, NEIL2, PPAT, VPS13B, ZNF586,
SPATA18, CCR5AS, MEF2A, KLRC2, C1orf105, DCLRE1A, NUP58, POLG-DT, SFSWAP, ENSG00000248275, DYRK2, GIPC2, SRRT, REEP6, ENSG00000226968, TMEM150A, KMT2A, SGMS2, SLC41A1, ARMCX6, TPD52L1, FLVCR2, TOB1-AS1, LEMD3, P2RX7,
DCAF12, MRPL3, ASB13, SIGLEC6, RAD52, TRIAP1, ENSG00000215154, GNL2, C1orf52, TNFSF9, VPS45, COPE, H2AC13, ENSG00000256906, CCDC83, NCOA5, ZSCAN16, UBL5, CLASRP, LINC01770, TMEM259, ZNF544, JPH1, ZFYVE28, ENSG00000224311,
PPP1R3E, CCDC25, GTF2IRD2P1, LARP4, GUK1, FUNDC1, APBB3, ATP2A2, DNTTIP2, COMMD8, CYP4F3, KLHL11, SECISBP2L, TMEM109-DT, VRTN, ALS2, VAPB, GET4, ARL16, USP14, MIR4530, KLF15, AC006449.6, FAM153A, FAM151B,
DPH6-DT, TLCD3B, C11orf96, IKZF5, PSG6, AGR2, MAG, HK2, AL034349.1, VPS13B-DT, POTEF, CCDC57, KAT6A, MAT1A, HMG20A, SACK1F, LINC01275, ENSG00000182912, FABP5, SAP130, P3H2-AS1, MIS18BP1, PGM2L1, SNRNP70, H4C8,
PEX1, RPL36A-HNRNPH2, ENSG00000272933, DNAJC1, BAG6, BICD2, PLEKHA6, EML2, ENSG00000231584, HRCT1, MIR210, ADGRG6, POM121C, ZNF10, RNGTT, DENND1B, GTSE1, PKNOX2-AS1, AFF1, ENSG00000283143, KDM5B, OVOL2, EHBP1, MAIP1, NUDT6,
WTAP, CTSB, ZYX, HRK, GTPBP3, AL645608.1, PRPF38B, HDAC11, ENSG00000231304, ILK, PARVB, ENSG00000261202, B9D1, AC103724.3, LSM4, PMPCB, ENSG00000264538, CAP2, HEMK1, ABCC5, RN7SL2, AC092140.1, AC092941.2, AGBL5, TAOK3,
DPCD, ATXN1L, MED17, PHF13, PRECSIT, CCT8, PSMG3-AS1, ERCC6L, AP001619.1, KLHL22, CHPT1, USP54, AL139807.1, PRSS8, ACADM, TGFBR1, LOC122526780, VTA1, ENSG00000229273, ZNF529-AS1, TSNARE1, GANC, PRADC1, NLRC5, LINC02983,
ENSG00000168852, SENP8, AC009303.3, GPR161, ZNF892, TMEM198B, PDE2A-AS1, ENSG00000255872, RPS13, PGCKA1, UBE2D3, RAB29, ENSG00000260735, BCAS3, ENSG00000283266, ENSG00000248101, RPS17, MED15, RNU2-63P, ENSA, MIR4435-2HG, MGAT2, CKAP2-DT, FAN1, UBXN10,
HPF1, FOXP1, ABHD3, AC009812.1, GPANK1, COL17A1, AC079447.1, ACOT9, PDE7A, ZNF335, ENSG00000275515, RPL23AP5, ZNF316, PTPN11, PPIL2, MPZL3, ENSG00000252787, CCDC34, AC093620.1, ZBTB44-DT, ENSG00000181222, MIR2113HG, DIO3OS, ENSG00000228782, ARL6IP6,
MRPL37, SPEF2, P2RX6, MCM8, ENSG00000257252, CDCA4, AC114271.1, DOC2B, PPARA, HNF4G, SNORA47, MRPL41, CENPBD1P, FABP3, HHLA1, ENSG00000261235, WDR55, MLKL, RRAS, NR4A3, ENSG00000259692, ICE2, ZNF430, RPS23, ENSG00000258677,
CRYBB2P1, ADPRS, CERK, TRAK2, CADPS2, TSG101, ENSG00000279753, IRF6, ENSG00000272969, TMPRSS9, MSTO1, PGAP2, ENSG00000270249, ENSG00000275733, DCTN3, BBIP1, UXT, DDX11-AS1, LRRIQ3, ACSM3, BMP2K-DT, SLC35A4, MFSD12, RAP1B, TTC41P,
SNX5, MYADM, ENSG00000259723, PHACTR1, SNORD27, ITFG2-AS1, HIPK1-AS1, DMTF1, DDA1, UTP6, PSMD1, CTC1, SLC33A2, GSEC, NFE4, RBM22, EDEM1, SGK2, NAXD, SRPRB, COX14, ENSG00000259370, MIR3124, PRKAR1A, SS18L1,
SV2B, CT62, TPBG, CFAP61, ETV2, KCNH2, ACVR2B-AS1, DLL1, ABCC1, ENSG00000204060, CTPS1, EIF4G3, SHQ1, PAK1, PRKAR1B, HIBCH, MAPKAPK5-AS1, NR1D1, ZNF302, FASTKD1, DAB2, ABHD2, EIF3A, MIR7976, AC044849.1,
FARP2, SELENOP, FAM199X, NUCB1-AS1, AC068580.1, TNFRSF8, TEN1, DGCR6L, CYP46A1, PTPN18, ATP6V1D, GPR137, ENSG00000244559, SWT1, TRAP1, HINFP, SAR1B, DNAJB6, TUBB4BP1, SLC25A29, AL136982.7, KMT5A, GIMAP2, PRXL2A, CARD14,
ARPC3, MRPS23, TMEM191A, PRPF6, SMG1, RUMY1, MRPS18A, ENSG00000259242, MAP3K10, NOP53, ZNF629, TBC1D8, YARS1, GSTM4, RECQL5, ENKD1, RNU7-169P, UTP23, UBALD2, ANKRD55-AS1, ENSG00000159239, RPLP0, ENSG00000236456, AL133520.1, ALMS1,
ENSG00000273731, ENSG00000255432, ZNF266, USE1, GOLGA5, PLEKHB1, AC068724.1, GAB2, BLOC1S6, RPL23, CS, TAOK2, PARN, FOXM1, RNF34, MTO1, MMP11, LYSMD4, MIR5708, PLEKHH3, C5orf63, ENSG00000272693, POT1, KIF23-AS1, SNORC,
ENSG00000233099, BMERB1, RAB10, ABHD12, DHCR24, TBX3, PSME3IP1, KCNK5, SRBD1, ZNF844, BUB1, MYO1B, LCORL, MRPS17, HOXD10, AL358472.4, ZMAT1, SNORA10, ENSG00000249898, MEGF9, GREB1, AL117332.1, NDRG3, PTK6, PLEC,
ATXN3, ZFAND1, DNAAF2, ENSG00000280194, AC010654.1, ARPIN, CHFR, ENSG00000203321, FSD1, PUS7, SYNPO, KDM6B, EPC2, SATB1, ALG1L10P, ENSG00000140650, SLC4A7, LRP12, NDUFS1, RNF38, ARMH4, NFKBIB, AL451085.1, CR1L, RAMAC,
GRM4, ERICH1, KLHL26, CATSPERD, ENSG00000283108, NFE2, PLAGL2, ENSG00000111671, ENSG00000283577, LOC100287808, RN7SL188P, GADD45B, NHLRC3, DPY19L2P2, ENSG00000272657, ARL6IP1, DGKQ, ZNF614, MIR4713HG, ARIH1, CUX1, NMBR, MACROD1, ENSG00000246877, TLE3,
TNFRSF21, Z98752.4, NT5C, TTLL4, CCDC90B, MIR7-3, GNPTG, NISCH, GTSE1-DT, CGNL1, MCTS2, PNPLA2, ENSG00000254791, VMA21, CARD9, IPO11, DPF1, AC008655.2, COMMD1, CLIC2, AC012506.2, NOMO3, PRKRIP1, SNORD46, COX4I1
